GO term: rRNA 3'-end processing
Species: Canis lupus familiaris
Database: Gene Ontology annotations
Description: Any process involved in forming the mature 3' end of an rRNA molecule.
Identifier: GO:0031125
Synonyms: rRNA 3' end processing
Parent terms: is a rRNA processing; is a RNA 3'-end processing
Child terms with annotated genes: endonucleolytic cleavage to generate mature 3'-end of SSU-rRNA from (SSU-rRNA, 5.8S rRNA, LSU-rRNA) (4); exonucleolytic trimming to generate mature 3'-end of 5.8S rRNA from tricistronic rRNA transcript (SSU-rRNA, 5.8S rRNA, LSU-rRNA) (9)
Aspect: biological process
Evidence codes: IBA biological aspect of ancestor

Genes annotated directly (2):
- REXO1 (RNA exonuclease 1 homolog): involved in, IBA
- REXO6 (RNA exonuclease 6 (putative)): involved in, IBA

Further genes annotated to more specific terms (13):
EXOSC9, EXOSC7, EXOSC3, LOC119866623, ERI2, ERI1, A0A8I3P6U7, RPS21, EXOSC8, EXOSC2, EXOSC1, LOC100856611, EXOSC10
